D-sorbitol metabolic process
Homo sapiens, Gene Ontology annotations

The chemical reactions and pathways involving sorbitol (D-glucitol), one of the ten stereoisomeric hexitols. It can be derived from glucose by reduction of the aldehyde group.

Identifier: GO:0006060
Synonyms: sorbitol metabolism
Parent terms: is a hexitol metabolic process
Child terms with annotated genes: D-sorbitol catabolic process (1)
Aspect: biological process
Evidence codes: IDA direct assay

Genes annotated directly (1):
- AKR1B1 (aldo-keto reductase family 1 member B): involved in, IDA PMID:1936586

Further genes annotated to more specific terms (1):
- SORD (sorbitol dehydrogenase)
